Organism: Rattus norvegicus
Source: miEAA, miRWalk GO mature

microRNAs (3):
- rno-miR-27a-3p
- rno-miR-27b-3p
- rno-miR-494-3p

microRNA set: GO0060687 regulation of branching involved in prostate gland morphogenesis
